# Endothelial cells, Kidney

Organism: Homo sapiens
Source: singleCellBase
Tissue: Kidney

Markers, PMID 30674341 (3):
CLDN5, KDR, PECAM1

Markers, PMID 30674341 (2):
- CALM1 (calmodulin 1)
- GNG11 (G protein subunit gamma 11)

Markers, PMID 30789893 (5):
- CDH5 (cadherin 5)
- FLT1 (fms related receptor tyrosine kinase 1)
- KDR (kinase insert domain receptor)
- PECAM1 (platelet and endothelial cell adhesion molecule 1)
- TEK (TEK receptor tyrosine kinase)

Markers, PMID 30846463 (3):
KDR, PECAM1, CD34

Markers, PMID 30846463 (2):
- GATA3 (GATA binding protein 3)
- PECAM1 (platelet and endothelial cell adhesion molecule 1)

Markers, PMID 30858339 (2):
- FLT1 (fms related receptor tyrosine kinase 1)
- CLDN5 (claudin 5)

Markers, PMID 31265809 (3):
PLVAP, VAMP5, EMCN

Markers, PMID 31303547 (2):
ETV2, FOXC2

Markers, PMID 31303547 (4):
CD34, KDR, PECAM1, SOX17

Markers, PMID 31303547 (7):
CD34, PECAM1, ESM1, FLT1, NRP2, KDR, SOX17

Markers, PMID 31303547 (4):
- CDH5 (cadherin 5)
- FLT1 (fms related receptor tyrosine kinase 1)
- PECAM1 (platelet and endothelial cell adhesion molecule 1)
- SOX17 (SRY-box transcription factor 17)

Markers, PMID 31303547 (8):
FLT1, TAL1, KDR, CD34, FLI1, CDH5, PECAM1, MEF2C

Markers, PMID 32586940 (1):
- PECAM1 (platelet and endothelial cell adhesion molecule 1)

Markers, PMID 32754283 (4):
- FLT1 (fms related receptor tyrosine kinase 1)
- PLVAP (plasmalemma vesicle associated protein)
- PECAM1 (platelet and endothelial cell adhesion molecule 1)
- PTPRB (protein tyrosine phosphatase receptor type B)

Markers, PMID 32754283 (1):
FLT1

Markers, PMID 33162821 (6):
VWF, A2M, SPARCL1, PLVAP, CLDN5, PECAM1

Subtypes: Early endothelial cells; Mature endothelial cells; Vascular endothelial cells
Papers: Single-cell analysis reveals congruence between kidney organoids and Human fetal kidney | Single-cell transcriptomics reveals gene expression dynamics of Human fetal kidney development | Kidney micro-organoids in suspension culture as a scalable source of Human pluripotent stem cell-derived kidney cells | Reporter_based fate mapping in Human kidney organoids confirms nephron lineage relationships and reveals synchronous nephron formation | In Vivo Developmental Trajectories of Human Podocyte Inform In Vitro Differentiation of Pluripotent Stem Cell-Derived Podocytes
